Singleton-Merten syndrome 2
Homo sapiens, GenCC gene-disease validity submissions

Identifier: MONDO:0014575

Genes (1):
- RIGI (RNA sensor RIG-I): moderate (autosomal dominant, Ambry Genetics); strong (autosomal dominant, Labcorp Genetics (formerly Invitae)) PMID:25620203 PMID:30574673; limited (autosomal dominant, G2P) PMID:25620203 PMID:30574673; strong (autosomal dominant, PanelApp Australia) PMID:25620203 PMID:30574673
